Organism: Homo sapiens
Source: Enrichr library PFOCR Pathways 2023
Set type: genes read from a pathway figure of a published paper
Resource: https://pfocr.wikipathways.org/

Genes (12):
- CCL21 (C-C motif chemokine ligand 21)
- CCL21A
- CCL21B
- CCL21D
- CCR7 (C-C motif chemokine receptor 7)
- CD4 (CD4 molecule)
- CXCL12 (C-X-C motif chemokine ligand 12)
- CXCR4 (C-X-C motif chemokine receptor 4)
- GM10591
- GM13304
- VCAM1 (vascular cell adhesion molecule 1)
- VEGFC (vascular endothelial growth factor C)

Gene set: PMC6465591 F1
Study: PMC6465591
